Organism: Candida albicans SC5314
Source: Candida Genome Database phenotype annotations

Genes whose perturbation gives this phenotype (1):
- MIG1 (transcription factor): null, homozygous diploid, classical genetics PMID:26297702

Phenotype: resistance to chemicals: decreased ((R)-lactic acid)
Parent terms: is a resistance to chemicals: decreased
